# ZNF195

Organism: Homo sapiens
Source: Enrichr library Enrichr Submissions TF-Gene Coocurrence
Set type: genes that most often occur with a transcription factor in gene lists submitted by users
Resource: http://amp.pharm.mssm.edu/Enrichr

Genes (299):
LARS1 ZNF638 TAF1D FANCL ARHGAP12 REV3L NEDD4L JMJD1C ASPH RRP15 RO60 RND3 SLC38A2 ARHGAP42 PSAT1 PKN1 ID3 DLGAP5 HMMR TPM1 PANK1 FLNB ZNF493 USP1 ADD3
CHORDC1 JUN HNRNPU ZEB1 EDRF1 DMTF1 SFPQ U2SURP DNAJC2 BAZ1A PSIP1 ID1 KTN1 LARP4 EZH2 RNF138 HMGB2 PRIM1 DDR2 SOX4 GPI LRP8 FZD9 CREM CELSR1
FXR1 LUC7L3 NFIB IFRD1 ZNF281 PGF MSH6 POU2F1 GCH1 RRM2 PFKFB3 MDM2 BCL11A KMT5B DEPDC1 LCOR ECT2 SF1 TCF12 CDC7 KIF21A PHIP CENPE RGS2 BHLHE40
TRAF3 ZNF12 KPNA2 SF3B1 EGR1 TTC3 CPNE1 ANKRD12 BCLAF1 MELTF ADNP PNN NFAT5 YTHDF2 SINHCAF HOOK1 SRSF3 CXADR SMARCAD1 PMS1 CKS2 LRIG1 ZNF146 ZNF302 CHD9
PAXBP1 NETO2 PHLDA1 RRM1 ARRDC3 TCF4 FANCA NUSAP1 MBNL1 GOLGB1 ZNF121 CDKN1A ZNF138 CEBPZ SERPINB8 CSE1L NRIP1 GNL3 NCOA3 ZBED5 NUP153 CDK6 PKM DEK HMGB1
EIF4A2 SMAD3 ZNF92 AHCTF1 RTN3 EFNA2 PHF3 SESN1 ZNF33A SMC4 IDI1 IP6K2 ZNF644 FHL2 PTP4A1 MIS18BP1 SLTM ZBTB24 ZNF33B NAA15 MTF2 ZNF655 KIF20B PRPF38B GDF15
ZNF254 CCNL2 CTDSP2 SMC3 ABCB1 BPTF DPYSL2 ZMAT3 KRR1 TMPO NASP CENPF BTG2 POLR1G ZNF273 PRG2 LMNB1 ZNF292 TFAM FOS TMTC4 AURKA SENP6 ZFP36L2 ASNS
RCOR3 PNISR RSRC2 HMGCS1 FEM1C ZZZ3 FAS SYNE2 RBM25 HHAT CCNL1 KIF11 CDK1 VCAN HELLS SACS NAP1L1 RESF1 AEN VEGFA HSP90AA1 NUCB2 ADM TIA1 TOP2A
HES1 BAZ2B FGFR1 PCNA NOL8 WEE1 IVNS1ABP PRP4K FDFT1 RSRP1 MBTD1 MAT2A DUSP6 HNRNPC CD44 ZNF708 DNA2 HOOK2 GADD45A ZNF268 MATR3 TRIM33 AGPAT5 BRCA1 ZNF675
CCNB1IP1 ABL2 SIRT1 ZNF267 PODXL DDIT4 YPEL5 TNPO1 SRSF11 CREBZF MEIS2 BCL6 ASPM SMIM29 RFWD3 RFX7 NOP56 HNRNPA2B1 MCM3 INTS6 ZNF680 PXDN WSB1 MSH2 NUCKS1
SRSF10 ZNF721 NAV2 JARID2 MRPS7 SYNCRIP POLR1B ATF3 PCM1 ZNF91 HNRNPH1 MLF2 PARP1 SRSF7 SYTL2 PPIG ZNF107 ZMYND8 LBR CHEK2 TCF7L2 SLC4A7 ZNF84 PMAIP1 ZMYM2
RAI14 SLC38A1 FNBP1L SLC7A11 HSPH1 G3BP1 POPDC1 MARCKSL1 PTBP2 UGP2 PRNP RBM39 ARID4B ITM2C EPRS1 ENAH PRRC2C AMD1 PDPK1 SERBP1 AURKB KLHL24 COLEC11 DHX15
